# FMN biosynthetic process

Organism: Drosophila melanogaster
Source: Gene Ontology annotations
Aspect: biological process
Evidence codes: IBA biological aspect of ancestor; IEA electronic annotation; IMP mutant phenotype; ISS sequence or structural similarity

The chemical reactions and pathways resulting in the formation of FMN, the oxidized form of flavin mononucleotide (riboflavin 5'-(dihydrogen phosphate)), which acts as a coenzyme for a number of oxidative enzymes including NADH dehydrogenase.

Genes annotated directly (2):
- Rfk (Riboflavin kinase): involved in, IEA; ISS; IBA
- Rift (Riboflavin transporter): involved in, IMP PMID:29053833

Identifier: GO:0009398
Synonyms: FMN anabolism; FMN biosynthesis; FMN formation; FMN synthesis
Parent terms: is a ribonucleoside monophosphate biosynthetic process; is a ribonucleotide biosynthetic process; is a flavin-containing compound biosynthetic process; is a FMN metabolic process
